Organism: Homo sapiens
Source: Harmonizome
curated annotations of genes with biological processes

BMP4, HEY2, TGFBR3 (muscular septum morphogenesis; The process in which the muscular septum is generated and organized. The muscular septum is the lower part of the ventricular septum. (Gene Ontology, GO_0003150))
DTD1, HARS1 (histidyl-tRNA aminoacylation; The process of coupling histidine to histidyl-tRNA, catalyzed by histidyl-tRNA synthetase. In tRNA aminoacylation, the amino acid is first activated by linkage to AMP and then transferred to either the 2'- or the 3'-hydroxyl group of the 3'-adenosine residue of the tRNA. (Gene Ontology, GO_0006427))
RRM1, RRM2, RRM2B (deoxyribonucleotide biosynthetic process; The chemical reactions and pathways resulting in the formation of a deoxyribonucleotide, a compound consisting of deoxyribonucleoside (a base linked to a deoxyribose sugar) esterified with a phosphate group at either the 3' or 5'-hydroxyl group of the sugar. (Gene Ontology, GO_0009263))
ING3 (seminiferous tubule development; The reproductive developmental process whose specific outcome is the progression of the seminiferous tubule over time, from its formation to the mature structure. Seminiferous tubules are ducts located in the testicles, and are the specific location of meiosis, and the subsequent creation of gametes, namely spermatozoa. (Gene Ontology, GO_0072520))
SAMHD1 (dATP catabolic process; The chemical reactions and pathways resulting in the breakdown of dATP, deoxyadenosine triphosphate (2'-deoxyadenosine 5'-triphosphate). (Gene Ontology, GO_0046061))
DHFR, GCH1, NANOS3, PRKG2, QDPR, TACR1 (tetrahydrobiopterin metabolic process; The chemical reactions and pathways involving tetrahydrobiopterin, the reduced form of biopterin (2-amino-4-hydroxy-6-(1,2-dihydroxypropyl)-pteridine). It functions as a hydroxylation coenzyme, e.g. in the conversion of phenylalanine to tyrosine. (Gene Ontology, GO_0046146))
RFX6 (pancreatic D cell differentiation; The process in which relatively unspecialized cells acquire specialized structural and functional features that characterize a pancreatic delta cell. A delta cell is a cell of the pancreas that produces somatostatin. (Gene Ontology, GO_0003311))
RSPH6A (manchette disassembly)
ITGA4 (regulation of protein homodimerization activity; Any process that modulates the frequency, rate or extent of protein homodimerization, interacting selectively with an identical protein to form a homodimer. (Gene Ontology, GO_0043496))
ADPRH, ADPRS, MACROD1, MACROD2, OARD1 (protein de-ADP-ribosylation; The process of removing one or more ADP-ribose residues from a protein. (Gene Ontology, GO_0051725))
PDCD6IP, SDC1, SDC4, SDCBP, STAM, TSG101 (regulation of extracellular exosome assembly)
AFF3, OSR1, OSR2, RARG, TBX4, WNT7A (embryonic hindlimb morphogenesis; The process, occurring in the embryo, by which the anatomical structures of the hindlimbs are generated and organized. The hindlimbs are the posterior limbs of an animal. (Gene Ontology, GO_0035116))
GARS1, KARS1 (diadenosine polyphosphate biosynthetic process; The chemical reactions and pathways resulting in the formation of diadenosine polyphosphate, a derivative of the nucleoside adenosine with phosphate groups attached. (Gene Ontology, GO_0015960))
ERCC1, SLX1A, SLX4 (positive regulation of t-circle formation)
GLS2, GRID1, GRID2 (glutamate biosynthetic process; The chemical reactions and pathways resulting in the formation of glutamate, the anion of 2-aminopentanedioic acid. (Gene Ontology, GO_0006537))
AKR1A1, GSTA1, GSTM1, GSTP1 (glutathione derivative biosynthetic process; The chemical reactions and pathways resulting in the formation of glutathione derivative. (Gene Ontology, GO_1901687))
SLC19A2, SLC19A3, SLC49A4 (pyridoxine transport)
GJA1, INHBA, NPVF (regulation of gonadotropin secretion; Any process that modulates the frequency, rate or extent of the regulated release of a gonadotropin. (Gene Ontology, GO_0032276))
FZD4, LRP5, NDP (Norrin signaling pathway)
AWAT1, AWAT2, FAR1, FAR2 (wax metabolic process; The chemical reactions and pathways involving wax, a compound containing C16 and C18 fatty acids. (Gene Ontology, GO_0010166))
GRN, INS, RPS19, SLAMF8 (negative regulation of respiratory burst; Any process that decreases the rate frequency or extent of a phase of elevated metabolic activity, during which oxygen consumption increases; this leads to the production, by an NADH dependent system, of hydrogen peroxide (H2O2), superoxide anions and hydroxyl radicals. (Gene Ontology, GO_0060268))
DIS3, EXOSC10, EXOSC2, EXOSC3 (CUT metabolic process; The chemical reactions and pathways involving cryptic unstable transcripts (CUTs), which are transcribed from intergenic regions. Many intergenic regions are heavily transcribed, but the transcripts are rarely detected due to rapid degradation by the nuclear exosome. (Gene Ontology, GO_0071043))
SHCBP1L (male meiosis cytokinesis)
SLC22A3, SLC29A4 (epinephrine uptake)
SLC7A3 (L-lysine import across plasma membrane; The directed movement of L-lysine from outside of a cell, across the plasma membrane and into the cytosol. (Gene Ontology, GO_0097639))
DMD, HTR2C, MTG1, MTG2, NANOS3, ROCK2 (regulation of system process; Any process that modulates the frequency, rate or extent of a system process, a multicellular organismal process carried out by any of the organs or tissues in an organ system. (Gene Ontology, GO_0044057))
NRP1, SEMA3A, TAOK2 (basal dendrite morphogenesis)
ADAMTS12, CXCL10, FGF1, FOXP1, ITGAX (regulation of endothelial tube morphogenesis; Any process that modulates the frequency, rate or extent of endothelial tube morphogenesis. (Gene Ontology, GO_1901509))
EXOSC10, ZCCHC7 (nuclear polyadenylation-dependent snoRNA catabolic process)
LRRK2 (Wnt signalosome assembly)

Collection: GO Biological Process Annotations 2025
